adenylate cyclase activity
Homo sapiens, miEAA, miRPathDB GO Molecular function mature

microRNAs (1):
- hsa-miR-185-3p
